Embryo Disintegration
Homo sapiens, DisGeNET, curated associations

UMLS: C1136082
Class: Pathologic Function

Associated genes (7):
- GRK2 (G protein-coupled receptor kinase 2): score 0.30; CTD; 1 papers
- SLC31A1 (solute carrier family 31 member 1): score 0.30; CTD; 1 papers
- GPX4 (glutathione peroxidase 4): score 0.30; CTD; 1 papers
- LIF (LIF interleukin 6 family cytokine): score 0.30; CTD; 1 papers
- UBE2N (ubiquitin conjugating enzyme E2 N): score 0.30; CTD; 1 papers
- PARG (poly(ADP-ribose) glycohydrolase): score 0.30; CTD; 1 papers
- LCMT1 (leucine carboxyl methyltransferase 1): score 0.30; CTD; 1 papers
